Organism: Rattus norvegicus
Source: Gene Ontology annotations
Aspect: molecular function
Evidence codes: IEA electronic annotation; ISO sequence orthology

Genes annotated directly (1):
- Clec4g (C-type lectin domain family 4, member G): enables, IEA; ISO

GO term: virus coreceptor activity
Combining with a virus component, and in cooperation with a nearby primary receptor, initiating a change in cell activity.
Identifier: GO:0120274
Synonyms: viral coreceptor activity
Parent terms: is a exogenous protein binding
